Organism: Gallus gallus
Source: Gene Ontology annotations
Aspect: biological process
Evidence codes: IBA biological aspect of ancestor; IEA electronic annotation

Genes annotated directly (2):
- ADAM8 (ADAM metallopeptidase domain 8): involved in, IBA; IEA
- TNFRSF1B (TNF receptor superfamily member 1B): involved in, IBA

Genes annotated directly: involved in, IEA (5):
PACSIN3, SNX33, INFG, ADRA2A, NRDC

GO term: positive regulation of membrane protein ectodomain proteolysis
Any process that activates or increases the frequency, rate or extent of membrane protein ectodomain peptidolysis.
Identifier: GO:0051044
Synonyms: up regulation of membrane protein ectodomain proteolysis; up-regulation of membrane protein ectodomain proteolysis; upregulation of membrane protein ectodomain proteolysis
Parent terms: is a positive regulation of protein catabolic process; is a positive regulation of proteolysis; is a regulation of membrane protein ectodomain proteolysis
Regulates: positively regulates membrane protein ectodomain proteolysis
